Phenotype: viability: increased (hydrogen peroxide)
Species: Saccharomyces cerevisiae S288C
Database: Saccharomyces Genome Database phenotype annotations
Parent terms: is a viability: increased

Genes whose perturbation gives this phenotype (5):
- ECO1 (Eco1p): conditional, classical genetics, permissive temperature (30°C) | N-acetyl cysteine (25mM), increase in viability of the mutant relative to wt when cells were pretreated with the antioxidant N PMID:34897432
- FSH3 (putative serine hydrolase): null, classical genetics, increased survival (CFU) relative to wt after hydrogen peroxide treatment PMID:30776074
- GTR1 (Rag GTPase GTR1): reduction of function, classical genetics, inactive GDP-bound mutant displays increased survival in the presence of H2O2-induced oxidative stre PMID:35158208
- MCD1 (kleisin alpha): conditional, classical genetics, permissive temperature (30°C) | N-acetyl cysteine (25mM), increase in viability of the mutant relative to wt when cells were pretreated with the antioxidant N PMID:34897432
- SLX5 (SUMO-targeted ubiquitin ligase complex subunit SLX5): null, classical genetics, increased survival (CFU) relative to wt in response to H2O2-induced oxidative stress PMID:35981831
